# STIP1

Organism: Homo sapiens
Source: Harmonizome dataset Pathway Commons Protein-Protein Interactions
Set type: interacting protein
Association: protein-protein associations from low-throughput or high-throughput protein-protein interaction data
Measurement: association by data aggregation

stress-induced phosphoprotein 1. STIP1 is an adaptor protein that coordinates the functions of HSP70 (see HSPA1A; MIM 140550) and HSP90 (see HSP90AA1; MIM 140571) in protein folding. It is thought to assist in the transfer of proteins from HSP70 to HSP90 by binding both HSP90 and substrate-bound HSP70. STIP1 also stimulates the ATPase activity of HSP70 and inhibits the ATPase activity of HSP90, suggesting that it regulates both the conformations and ATPase cycles of these chaperones (Song and Masison, 2005 [PubMed 16100115]).[supplied by OMIM, Jul 2009] (NCBI Entrez Gene Database, 10963)

Genes (1570):
AAK1, AAMP, AARS1, ABCE1, ABCF1, ABHD12, ACACA, ACADVL, ACAT1, ACD, ACLY, ACO2, ACOT13, ACOT8, ACP1, ACSM3, ACTA2, ACTB, ACTBL2, ACTC1, ACTG1, ACTN1, ACTN4, ACTR3, ADAMTSL4,
ADGRV1, ADRM1, AFDN, AFF1, AFF3, AFF4, AFG3L2, AGFG1, AGK, AGL, AGO1, AGO2, AHCY, AHCYL1, AHNAK, AHSA1, AHSG, AIFM1, AIMP2, AIP, AK2, AKAP8L, AKR1C1, AKR7A2, ALB,
ALDH1B1, ALDH3A2, ALDOA, ALG1, ALYREF, ANK2, ANKFY1, ANKHD1, ANKRD17, ANKRD28, ANKRD52, ANP32B, ANXA1, ANXA11, ANXA2, ANXA3, ANXA5, AP1G1, AP2A1, AP2A2, AP2B1, AP2M1, AP2S1, AP3D1, AP3S1,
APC, APEX1, APMAP, APOBEC3C, APOE, APP, APRT, ARAP1, ARCN1, ARF1, ARF3, ARF4, ARF5, ARF6, ARG1, ARHGDIB, ARHGEF1, ARHGEF17, ARHGEF2, ARL2, ARL8A, ARPC3, ARPC4, ASNS, ASPH,
ATAD3A, ATF2, ATG16L1, ATG2A, ATG2B, ATG3, ATG4B, ATG7, ATP1A1, ATP1B3, ATP2A2, ATP2A3, ATP5F1A, ATP5F1B, ATP5F1C, ATP5F1D, ATP5ME, ATP5MF, ATP5MG, ATP5MK, ATP5PB, ATP5PD, ATP5PF, ATP5PO, ATP6V1A,
ATP6V1B2, ATP6V1C1, ATP6V1E1, ATP6V1G2, ATXN10, ATXN2L, AUP1, AURKA, AURKB, AXIN1, AZGP1, B2M, BACH1, BAG2, BAG3, BAG5, BAG6, BANF1, BASP1, BAX, BBS9, BCAP31, BCL2L2-PABPN1, BMP2K, BOLA2,
BROX, BSG, BTBD8, BUB3, BYSL, BZW1, BZW2, C11ORF48, C18orf32, C1QBP, C2CD5, C3, CABLES1, CABLES2, CACYBP, CAD, CALM1, CALR, CALU, CAMK2D, CAMSAP2, CAMSAP3, CAND1, CANX, CAP1,
CAPN1, CAPNS1, CAPZA1, CAPZA2, CAPZB, CARM1, CASP10, CBL, CBR1, CBX3, CCDC117, CCDC124, CCDC47, CCDC77, CCDC85C, CCNA2, CCNB1, CCND2, CCND3, CCNE1, CCNT1, CCNT2, CCT2, CCT3, CCT4,
CCT5, CCT6A, CCT7, CCT8, CD2AP, CD44, CD46, CD9, CDC14A, CDC37, CDC37L1, CDC42EP1, CDC5L, CDIPT, CDK1, CDK10, CDK12, CDK17, CDK3, CDK5, CDK5R1, CDK9, CDKN1A, CDKN1B, CDSN,
CELF1, CELF2, CEPT1, CETN1, CETN2, CETN3, CFL1, CFTR, CHCHD2, CHCHD3, CHCHD6, CHD4, CHMP2A, CHMP4B, CHORDC1, CHP1, CHTOP, CIRBP, CKAP4, CKAP5, CKB, CKS1B, CLASP2, CLIC1, CLIC2,
CLIC5, CLN6, CLNS1A, CLPB, CLPP, CLPX, CLTA, CLTB, CLTC, CLTCL1, CNBP, CNN2, CNOT1, COASY, COLGALT1, COMMD5, COMT, COPA, COPB1, COPE, COPG2, COPS4, COPZ1, CORO1B, CORO1C,
COX17, COX4I1, COX5A, COX6C, COXFA4, CPNE1, CPSF6, CPSF7, CPT2, CRKL, CROCC, CS, CSE1L, CSK, CSNK1A1, CSNK1A1L, CSNK1D, CSNK1E, CSNK2A1, CSNK2B, CSTA, CTCFL, CTNNA1, CTNNB1, CTNND1,
CTPS1, CTSA, CTSD, CTSH, CTTN, CUL3, CYB5B, CYB5R3, CYC1, CYCS, CYFIP1, DAB2, DAD1, DAP3, DARS1, DAZAP1, DCLK3, DDB1, DDOST, DDX1, DDX17, DDX18, DDX21, DDX24, DDX39B,
DDX3X, DDX42, DDX47, DDX5, DDX6, DECR1, DES, DET1, DGAT2L7P, DHCR7, DHRS7, DHRS7B, DHX15, DHX30, DHX36, DHX9, DIAPH1, DIAPH3, DICER1, DIMT1, DLD, DLST, DNAJA1, DNAJA2, DNAJA4,
DNAJB1, DNAJB11, DNAJB4, DNAJB6, DNAJC10, DNAJC11, DNAJC7, DNM1L, DNM2, DOK1, DOK7, DPF2, DPM1, DRG1, DSG1, DSG4, DSP, DUT, DYNC1H1, DYNC1LI1, DYNLL2, EBNA1BP2, ECHDC1, ECPAS, EDC4,
EEF1A1, EEF1A2, EEF1AKMT3, EEF1B2, EEF1D, EEF1E1, EEF1G, EEF2, EFTUD2, EGFR, EHD1, EHD4, EIF2AK2, EIF2AK4, EIF2S1, EIF2S3, EIF3A, EIF3B, EIF3D, EIF3E, EIF3F, EIF3H, EIF3I, EIF3K, EIF3L,
EIF4A1, EIF4E, EIF4G1, EIF4G2, EIF4H, EIF5, EIF5A, EIF5B, EIF6, ELAVL1, ELOB, ELOC, EMD, EMG1, ENKD1, ENO1, ENO2, EPB41, EPB41L2, EPHX1, EPN1, EPRS1, EPS15, ERBB2, ERCC2,
ERI2, ERLIN2, ERO1A, ERP29, ERP44, ESD, ESYT1, ESYT2, ETF1, EWSR1, EXOSC3, EZR, F7, FAF2, FAM110B, FAM162A, FAM186B, FANCD2, FANCI, FAR1, FARSB, FASN, FAU, FBL, FBXW2,
FCSK, FDFT1, FEN1, FERMT3, FGFR1, FH, FIBP, FKBP4, FKBP5, FKBP8, FLG2, FLII, FLNA, FLNB, FLNC, FLOT1, FLOT2, FN1, FNTA, FOXK1, FOXK2, FRG1, FSCN1, FTO, FTSJ3,
FUBP1, FUBP3, FUS, FYTTD1, G3BP1, G3BP2, G6PD, GABARAP, GABARAPL2, GALE, GALK1, GANAB, GAPDH, GAR1, GARS1, GART, GATAD2A, GCDH, GCN1, GDI2, GFAP, GFM1, GID8, GIGYF1, GIGYF2,
GIPC1, GLMN, GLRX3, GLS, GLUD1, GLUD2, GM2A, GMPS, GNAI3, GNAZ, GNB1, GNB1L, GNB2, GNB3, GNB5, GPA33, GPC6, GPI, GRB2, GRIA4, GRPEL1, GRWD1, GSK3B, GSN, GSTK1,
GSTO1, GSTP1, GTF2B, GTF3C1, GTF3C3, GTF3C5, GTF3C6, GTPBP4, GUCY2F, GYG1, H1-10, H1-2, H1-4, H1-5, H2AC1, H2AC4, H2AZ2, H2BC11, H2BC12L, H2BC13, H2BC21, H3-4, H4C6, HACD3, HADHA,
HADHB, HAX1, HBA2, HBE1, HBG1, HBG2, HBZ, HDAC1, HDAC6, HEATR1, HERC1, HIGD1A, HIP1R, HIRA, HK1, HK2, HLTF, HM13, HMGA1, HMGB1, HMGB2, HMMR, HNRNPA0, HNRNPA1, HNRNPA2B1,
HNRNPA3, HNRNPAB, HNRNPC, HNRNPD, HNRNPDL, HNRNPF, HNRNPH1, HNRNPH2, HNRNPH3, HNRNPK, HNRNPL, HNRNPM, HNRNPR, HNRNPU, HNRNPUL1, HP1BP3, HSD17B10, HSD17B12, HSD17B4, HSF1, HSP90AA1, HSP90AA2P, HSP90AB1, HSP90B1, HSPA14,
HSPA1B, HSPA1L, HSPA4, HSPA4L, HSPA5, HSPA6, HSPA7, HSPA8, HSPA9, HSPB1, HSPBP1, HSPD1, HSPE1, HSPG2, HSPH1, HTT, HUWE1, HYOU1, IARS1, IDI1, IFIH1, IFRD1, IGBP1, IGF2BP1, IGF2BP2,
IGF2BP3, IGF2R, IGHG1, IKBKE, ILF2, ILF3, ILK, IMMT, IMPDH2, INPP5K, INPPL1, IPO4, IPO5, IPO7, IPO9, IQCB1, IQGAP1, IQGAP2, IQGAP3, IRAK1, IRGQ, IRS4, IST1, ITGA2, ITGA4,
ITGA5, ITGAV, ITGB1, ITGB4, JUP, KANK2, KARS1, KCNH2, KCNQ4, KDELR2, KEAP1, KHDRBS1, KHSRP, KIDINS220, KIF2C, KIF5B, KLC1, KLHL38, KLHL40, KPNA2, KPNB1, KRR1, KRT1, KRT10, KRT13,
KRT14, KRT16, KRT18, KRT19, KRT2, KRT24, KRT3, KRT31, KRT33B, KRT35, KRT36, KRT5, KRT6A, KRT6B, KRT6C, KRT7, KRT71, KRT75, KRT76, KRT77, KRT78, KRT8, KRT80, KRT82, KRT85,
KRT9, KRTCAP2, KYAT3, LAGE3, LAMP1, LANCL1, LARP1, LARP7, LARS1, LASP1, LCP1, LDHA, LDHAL6A, LDHB, LETM1, LGALS1, LGALS3BP, LGALS4, LIN7A, LMAN1, LMAN2, LMNA, LMO2, LONP1, LRBA,
LRPPRC, LRRC15, LRRC59, LRRFIP2, LRRK2, LSM12, LSM3, LUC7L2, LYAR, LYPLA1, LYPLA2, LYPLAL1, LZTR1, M6PR, MACF1, MACROD1, MACROH2A1, MAD2L1, MAGED1, MAGED2, MAGOH, MAIP1, MAP1B, MAP1S, MAP2,
MAP3K8, MAP4, MAPK1, MAPK13, MAPK3, MAPRE1, MARCKS, MARS1, MAT2A, MATR3, MBD3, MBNL1, MCCC2, MCM2, MCM3, MCM4, MCM5, MCM6, MCM7, MDH2, MDM2, MDN1, MEMO1, MEPCE, MGME1,
MICOS13, MIF, MLF2, MLLT1, MLLT11, MLLT3, MMS19, MOS, MOV10, MPP1, MPP2, MRPL13, MRPL19, MRPL43, MRPS23, MRPS28, MRPS34, MRPS6, MRTO4, MSH6, MSI2, MSN, MTA1, MTA2, MTHFD1,
MTHFD2, MTPN, MX1, MYBBP1A, MYDGF, MYH10, MYH14, MYH2, MYH9, MYL12B, MYL4, MYL6, MYL6B, NAA15, NAA38, NACA, NAP1L1, NAP1L4, NAPA, NAPG, NARF, NARS1, NASP, NAT10, NBR1,
NCAPG, NCBP1, NDUFA10, NDUFA13, NDUFA2, NDUFA5, NDUFA8, NDUFA9, NDUFAF3, NDUFAF4, NDUFS1, NDUFS3, NDUFS7, NDUFV2, NECAP2, NEDD4, NEDD4L, NEK9, NFKB1, NHP2, NIPSNAP1, NIPSNAP2, NLRP12, NME2, NME2P1,
NOC3L, NOL8, NOM1, NOMO3, NONO, NOP2, NOP56, NOP58, NOS2, NPAT, NPM1, NQO1, NR3C1, NSUN2, NTPCR, NUCLEOLIN, NUDC, NUDT1, NUDT21, NUP155, NUP188, NUP205, NUP210, NUP214, NUP85,
NUP88, NUP93, OAT, OGT, OLA1, OSBPL8, OSGEP, OTUD4, P4HB, PA2G4, PABPC1, PABPC4, PABPN1, PACS1, PAFAH1B2, PAFAH1B3, PAICS, PAIP2, PARP1, PCBP1, PCBP2, PCM1, PCMT1, PCMTD2, PCNA,
PCYOX1, PDAP1, PDCD10, PDCD2, PDCD5, PDCD6, PDCD6IP, PDCD7, PDHA1, PDHB, PDIA3, PDIA4, PDIA6, PDLIM5, PDRG1, PDXK, PEBP1, PELO, PELP1, PFDN2, PFKL, PFKP, PFN1, PFN2, PGAM1,
PGAM5, PGK1, PGRMC1, PGRMC2, PHB1, PHB2, PHF5A, PHGDH, PI4KA, PICALM, PIK3R2, PIMREG, PIN1, PIWIL2, PKM, PKP1, PLAA, PLCB3, PLEC, PLOD1, PLOD3, PLRG1, PLS3, PMVK, PNKD,
PNP, POLDIP2, POLR1C, POLR2C, POLR2E, POLR2H, POT1, POU2F1, PPA1, PPIA, PPIB, PPID, PPIF, PPIH, PPIL1, PPL, PPM1G, PPP1CA, PPP1CB, PPP1CC, PPP2CA, PPP2CB, PPP2R1A, PPP2R1B, PPP2R2A,
PPP2R5C, PPP2R5E, PPP3CB, PPP5C, PPP6C, PPP6R1, PPP6R2, PPP6R3, PPT1, PRDX1, PRDX2, PRDX3, PRDX4, PRDX5, PRDX6, PRKACA, PRKCB, PRKCI, PRKD1, PRKDC, PRMT1, PRMT5, PRNP, PRPF19, PRPF3,
PRPF38B, PRPF4, PRPF6, PRPF8, PRPH, PRPS2, PRRC2C, PSMA1, PSMA2, PSMA3, PSMA4, PSMA5, PSMA6, PSMA7, PSMB1, PSMB2, PSMB3, PSMB5, PSMB6, PSMC2, PSMC3, PSMC5, PSMC6, PSMD11, PSMD13,
PSMD2, PSMD3, PSMD6, PSME3, PSMG1, PSMG2, PSPC1, PTBP1, PTBP2, PTBP3, PTGES3, PTPN1, PTPN11, PTPN23, PTRH2, PUF60, PUM1, PURA, PWP1, PYCR1, PYCR2, PYGL, QARS, QKI, RAB10,
RAB11A, RAB11B, RAB11FIP5, RAB14, RAB15, RAB1A, RAB1B, RAB21, RAB2A, RAB2B, RAB35, RAB5B, RAB5C, RAB6A, RAB7A, RAC1, RAC2, RACK1, RAD23A, RAE1, RAF1, RALY, RAN, RANBP1, RANBP2,
RANBP6, RANBP9, RAP1B, RAP2B, RARS1, RASSF3, RAVER1, RB1CC1, RBBP4, RBBP7, RBM12, RBM14, RBM28, RBM3, RBM34, RBM39, RBM4, RBM4B, RBMS1, RBMX, RBMXL2, RCBTB1, RCC1, RCC2, RCN2,
RDX, REC8, RFC1, RFC2, RFC3, RFC4, RFT1, RHBDD2, RHOC, RIGI, RIPK1, RIPK3, RNH1, RNPC3, RO60, RPA1, RPA2, RPAP3, RPL10, RPL10A, RPL10L, RPL11, RPL12, RPL13, RPL13A,
RPL14, RPL15, RPL17, RPL18, RPL19, RPL21, RPL22, RPL23, RPL23A, RPL24, RPL26, RPL27, RPL27A, RPL28, RPL29, RPL3, RPL30, RPL31, RPL32, RPL34, RPL35, RPL35A, RPL36, RPL38, RPL4,
RPL5, RPL6, RPL7, RPL7A, RPL8, RPLP0, RPLP1, RPLP2, RPN1, RPN2, RPS10, RPS11, RPS13, RPS14, RPS15, RPS15A, RPS16, RPS17, RPS18, RPS19, RPS2, RPS20, RPS21, RPS23, RPS24,
RPS25, RPS26, RPS27, RPS27A, RPS28, RPS3, RPS3A, RPS4X, RPS5, RPS6, RPS7, RPS8, RPS9, RPSA, RPTN, RRP1, RRP36, RSL1D1, RSU1, RTCB, RTN4, RTRAF, RUVBL1, RUVBL2, S100A10,
S100A11, S100A2, S100A7, S100A8, S100A9, SACK1D, SACK1H, SACM1L, SACS, SAR1A, SARS1, SART3, SCAMP3, SCN3A, SCO2, SCRIB, SDCBP, SDF2L1, SDF4, SDHA, SDHB, SEC22B, SEC23A, SEC23B, SEC24C,
SEC31A, SEC61A1, SEC61B, SELENBP1, SEPTIN11, SEPTIN2, SEPTIN7, SEPTIN9, SERBP1, SERPINB3, SERPINH1, SET, SETD3, SETX, SF1, SF3A1, SF3A3, SF3B1, SF3B2, SF3B3, SF3B4, SFN, SFPQ, SFXN1, SH3GL2,
SHCBP1, SHMT2, SHPRH, SIM2, SIPA1, SKP1, SKP2, SLC12A3, SLC16A1, SLC1A5, SLC25A1, SLC25A10, SLC25A11, SLC25A12, SLC25A13, SLC25A18, SLC25A19, SLC25A21, SLC25A22, SLC25A3, SLC25A33, SLC25A4, SLC25A5, SLC25A6, SLC2A1,
SLC37A4, SLC39A7, SLC3A2, SLC7A5, SMAP2, SMARCA4, SMARCA5, SMARCB1, SMARCC1, SMARCC2, SMC1A, SMC3, SMC4, SMCHD1, SNAP23, SNAP29, SND1, SNRNP200, SNRNP27, SNRNP48, SNRNP70, SNRPA, SNRPA1, SNRPB, SNRPC,
SNRPD1, SNRPD2, SNRPD3, SNRPE, SNRPF, SNRPG, SNU13, SNX1, SNX2, SNX3, SPTAN1, SPTBN1, SPTLC1, SPTLC2, SQOR, SQSTM1, SRI, SRM, SRP14, SRP68, SRP72, SRP9, SRPRB, SRRM1, SRSF1,
SRSF10, SRSF11, SRSF2, SRSF3, SRSF4, SRSF5, SRSF6, SRSF7, SRSF9, SSB, SSBP1, SSR1, SSR3, SSR4, SSRP1, ST13, STAT1, STAT2, STAT3, STAT5B, STBD1, STK11, STK3, STK4, STMN1,
STOM, STOML2, STON2, STRAP, STRBP, STT3A, STUB1, STX3, STX4, STXBP3, SUB1, SUGP2, SUMO2, SUMO4, SUPT16H, SUPT5H, SV2A, SYK, SYNCRIP, SYNGR1, SYNJ2BP, TACSTD2, TAF15, TAGLN2, TALDO1,
TARDBP, TARS1, TARS2, TBC1D2B, TBX22, TCAF1, TCERG1, TCF20, TCP1, TDRD9, TECR, TENT4A, TET3, TEX15, TFAM, TFG, TFRC, TGM1, TGM2, TGM3, THOC2, THOC6, TIA1, TIAL1, TIMM10,
TIMM13, TIMM23, TIMM50, TIMM9, TIMMDC1, TK1, TKFC, TKT, TLN1, TM9SF2, TMC1, TMED10, TMED2, TMEM109, TMEM160, TMEM205, TMEM33, TMEM94, TMOD4, TMPO, TMTC2, TMX1, TNPO1, TNPO2, TNPO3,
TNRC6B, TNS2, TOMM22, TOMM34, TOMM70, TOP1, TP53, TPI1, TPM1, TPM3, TPM4, TPR, TRA2A, TRAF6, TRAFD1, TRAP1, TRAPPC3, TRIM21, TRIM28, TRIM33, TRIM45, TSLIG3A, TSR2, TTBK2, TTC1,
TTC4, TTC9C, TTLL12, TUBA1A, TUBA1B, TUBA1C, TUBA4A, TUBAL3, TUBB, TUBB1, TUBB2A, TUBB2B, TUBB3, TUBB4A, TUBB4B, TUBB6, TUFM, TUT4, TXN, TXNDC5, TYMS, U2AF1, U2AF2, UBA1, UBA5,
UBA52, UBAP2L, UBC, UBE2C, UBE2L3, UBE2M, UBE2N, UBE2NL, UBE2O, UBE2S, UBL5, UBQLN1, UBQLN2, UBR4, UBR5, UBXN1, UCK2, UFL1, ULK2, UNC45A, UNC80, UPF1, UQCRC1, UQCRC2, URI1,
USO1, USP15, USP18, USP19, USP39, USP44, USP49, USP7, VAMP3, VAMP8, VAPA, VARS1, VASP, VAT1, VCAM1, VCL, VCP, VDAC1, VDAC2, VDAC3, VIM, VIPAS39, VPS26A, VPS28, VPS33B,
VPS35, VSIG8, VSNL1, VTA1, VTN, WBP2, WDR45, WDR5, WDR6, WDR62, WDR77, WIPI2, WNK1, WRAP73, WSB2, XIRP1, XPC, XPO1, XPO4, XPO5, XPO7, XPOT, XRCC5, XRCC6, XRN2,
YAE1, YARS2, YBX1, YBX3, YES1, YTHDF2, YWHAB, YWHAE, YWHAG, YWHAH, YWHAQ, YWHAZ, ZMAT5, ZMPSTE24, ZNF638, ZNG1F, ZNRD2, ZW10, ZWILCH, ZYX

Link: http://www.ncbi.nlm.nih.gov/gene/10963
